# coronary stenosis

Organism: Mus musculus
Source: Alliance of Genome Resources disease annotations
Evidence codes: IEA electronic annotation

Narrowing or constriction of a coronary artery.

Associated genes (11):
- Apln (apelin): marker via orthology, IEA based on APLN (Hsa)
- Cyp2r1 (cytochrome P450, family 2, subfamily r, polypeptide 1): implicated via orthology, IEA based on CYP2R1 (Hsa)
- Edn1 (endothelin 1): implicated via orthology, IEA based on EDN1 (Hsa)
- Igf1 (insulin-like growth factor 1): marker via orthology, IEA based on Igf1 (Rno)
- Igf1r (insulin-like growth factor I receptor): marker via orthology, IEA based on Igf1r (Rno)
- Itgav (integrin alpha V): implicated via orthology, IEA based on Itgav (Rno)
- Lmcd1 (LIM and cysteine-rich domains 1): marker via orthology, IEA based on LMCD1 (Hsa)
- Mdk (midkine): implicated via orthology, IEA based on Mdk (Rno)
- Pecam1 (platelet/endothelial cell adhesion molecule 1): implicated via orthology, IEA based on PECAM1 (Hsa)
- Phactr1 (phosphatase and actin regulator 1): implicated via orthology, IEA based on PHACTR1 (Hsa)
- Tnfrsf11b (tumor necrosis factor receptor superfamily, member 11b (osteoprotegerin)): marker via orthology, IEA based on TNFRSF11B (Hsa)

Further genes annotated to more specific terms (18):
- Cdh13 (cadherin 13)
- Trp53 (transformation related protein 53)
- Spp1 (secreted phosphoprotein 1)
- Itgb2 (integrin beta 2)
- Mmp7 (matrix metallopeptidase 7)
- Npy5r (neuropeptide Y receptor Y5)
- Oaz1 (ornithine decarboxylase antizyme 1)
- Hmox1 (heme oxygenase 1)
- Myc (Myc proto-oncogene, bHLH transcription factor)
- Cxcr3 (C-X-C motif chemokine receptor 3)
- Bche (butyrylcholinesterase)
- Tnf (tumor necrosis factor)
- Mbl2 (mannose-binding lectin (protein C) 2)
- Cxcl10 (C-X-C motif chemokine ligand 10)
- Ucp3 (uncoupling protein 3 (mitochondrial, proton carrier))
- Lox (lysyl oxidase)
- Mapk1 (mitogen-activated protein kinase 1)
- Itgb2l (integrin beta 2-like)

Identifier: DOID:4248
Synonyms: coronary artery stenoses; coronary artery stenosis; coronary stenoses
Parent terms: is a coronary artery disease; is a Coronary Disease
Child terms with annotated genes: coronary restenosis (18)
